Organism: Mus musculus
Source: Enrichr library Allen Brain Atlas
Set type: genes expressed above or below the brain average in a brain structure
Resource: http://www.brain-map.org/

Up-regulated or higher (301):
Rnf130, Lrrc57, Rps6ka5, Acy1, Dnajc10, Lmo7, Bnc1, Hnrnpul2, Irx6, Actr2, Ap3s1, Ptn, Fgd2, Luzp2, Tacr1, Tas2r142-ps5, C12ORF71, Disc1, Cenpt, Tmem11, Rgs14, Os9, Slc39a11, Zfp148, MORC2,
Akirin1, Tff3, Pard3b, Rnf138, Thoc3, Abca8b, Gpa33, Aacs, Ift56, UGT2B10, Ppp2ca, St14, Lins1, ZNF777, Helb, Plk4, Hoxc11, Fbxl6, Pdgfa, Tyrobp, Eps8l1, Fam120c, Ercc4, Sgip1, Kctd11,
Pdzrn3, Ptprg, Tarm1, Galk2, Ppp1ca, Rars2, Acmsd, Stx1a, Gps2, Filip1, Nudt14, Wdr74, Sbsn, Golga7, Cd19, Mapk3, Rom1, Kif23, A1cf, Dab2ip, Stom, ZNF469, Gpr85, Plxnd1, Poc1a,
Serpina9, Hs3st1, Six1, Myo9b, Lrriq1, Omg, Catsperb, Hic1, Cdo1, Mnx1, Nagk, Casp3, Selplg, Kcnv2, Clk2, Chrnd, Pawr, Ptx3, Fbf1, Tomm6, Klk9, Slc10a7, Irf2bp1, Tmem39b, Runx3,
Zhx1, Ube2q1, Cabp2, Zfp410, Grb7, Ilkap, Xrcc6, Hint2, Prkcq, Usp10, Tfpt, Pnrc1, Ccn3, Taf1a, Pold4, Rrad, Crtc2, P4ha3, Ppan, Spryd4, Acvr2a, ZNF446, Sirt5, Npbwr1, Bmp4,
Ascc2, Dhx34, Ebna1bp2, Tyw2, Endou, Cyld, Vps4a, Epha5, Phf21b, Mpdu1, Rab43, Fut2, C4ORF26, LOC102723545, TCTE3, Fem1a, Mrps5, Drd1, Cav2, Samd4b, Tfec, Arpp21, Cyp8b1, Adora2b, Eif2ak3,
Gas2l3, Epha7, Pid1, Tmem247, Zfp830, Dusp3, Ocrl, Cdhr1, Riok3, Tbx3, Tmem40, Gimap8, Lipg, Hspa1l, Kcnk13, Pik3ap1, Hipk4, Atoh8, Bbip1, Dr1, L2hgdh, Pex5, Rcsd1, Pde4b, Fsd2,
Prpf39, Fstl3, Sh3kbp1, Prph, Slc9a4, Hmbs, Eipr1, Dkk2, ZNF395, Egfl8, Cebpa, Nmt2, Lgals12, Opn1sw, Mxd4, Ffar2, Fcer2a, Arhgef2, Brd7, Ikbkb, Astl, Afg1l, Krt23, Mindy4, Abhd16a,
Polr2k, Lancl2, Ccdc54, Cyp1a1, Mef2b, Rcan1, Cmpk1, C10ORF35, Pkn1, Muc20, Cs, Zbtb10, Slc68a1, Tmem120b, Lrrn4cl, Elk3, Txndc15, Commd10, Adcy6, Ssh1, Nr0b1, Scn11a, Zmynd15, C10ORF54, Meig1,
Slc15a1, Slc17a4, Lsm14b, Siglecg, Grem2, Ankra2, Gipc1, Itga2b, Xkr7, C10ORF90, Efl1, Med10, Tssk2, Cdc34, Aco1, Cables1, Galnt2, Mms19, Slc35a4, Mbtd1, C3ORF18, Prkci, C12ORF66, Zcchc8, Fam3c,
Ppp6c, Tafa2, Ppfibp1, Lime1, Pcif1, Rnpepl1, Csrnp2, Smpd4, C5ORF52, Zfp697, Zfp366, Negr1, Ccne1, Armc8, Hip1, Hmgcr, Prkcz, Nvl, Ccdc81, Fat1, Tfdp1, Pth2r, Rdh12, Pitx3, Tspan13,
Sbno1, Fbxo45, Riox2, Tctn2, Cckbr, Twist2, Gask1a, Grpr, Rnf121, Rsrc1, Pibf1, Gnb4, SLC22A24, Zfp346, Med31, Rabif, Sptlc1, Mmadhc, Nanos2, Pcsk9, Epha3, Clec1b, Cntn5, Cpxcr1, Tmem138,
Alkbh8

Down-regulated or lower (300):
Slc16a3 Hormad1 Nrbp1 Qrsl1 Sdsl Slc25a34 LOC101928991 Aicda Amigo2 Ddx31 Cyp27a1 Micall2 Prr5l Lgals3bp Vwce Pank2 P2rx6 Lztfl1 Sparc Col13a1 Osbpl7 Htr2b Sp1 Syt8 Abcc2
Ankrd24 Gnb3 Mier1 Icmt Acad8 REG1B C16ORF54 Gba1 Rassf4 Ntn4 Chpf Rps17 Pcolce Trmu Ahnak Hvcn1 Cmtm8 Lsamp Odf4 Zan Mthfd1 Hcn4 Phactr4 Ociad1 Col4a5
Pals2 Bcam Lrig1 Fchsd2 Kctd5 Cxxc4 Abca1 Mc3r Dydc2 Csrp2 Cldn4 Sox13 C8ORF58 Kcng4 Cfh Spo11 Acbd3 Slc11a2 Igsf5 Vwf Itgb3bp Tsc22d3 Selenop Higd1a Usp40
Fancc B3galt5 Kctd8 Prdx1 Wnt6 Esyt1 Ccl25 Hemk1 Nmral1 Ltbp3 Spsb2 Cryba4 Pcolce2 Plcb4 Palb2 Atp7a St18 Tubb1 Cd55 Cxcl5 Prkra Txlng Dnmt3b Itih3 Ret
Stk36 Slc1a7 Thsd4 Ttc4 OR3A3 Nbas C16ORF13 Cgn Nol7 Il6st Plod1 Atp13a4 Cdr2l Paqr8 Plekha8 Ahcyl2 Ttk Cd63 Akap12 Mcm8 Mtm1 Syt15 Zpbp Hccs Tpcn2
Serpinf1 Dennd4b Cldn7 Hyal4 Mki67 Zbtb49 Capn2 Nenf Vav1 Vim Slc25a13 Kcnj10 TAS2R13 Spast Gjb6 Il27ra Psmd5 Ddx11 Nfyc Steap2 Wnt2b Crppa Rassf8 Fzd6 Pilra
Pafah1b3 Phldb2 Sytl3 Adam30 Csf1 Cd151 Urod Tymp Map3k10 Parva Clic3 Ctif Mael ZNF567 Gys2 Or51e1 CSHL1 Sntb1 Crebzf Lrrc3c Neurl2 Cpxm1 TAS2R1 Ttc38 Crebl2
Vamp1 Pkn3 Slc39a12 C1ql2 Panx2 Sema3d Taok2 Kcnh8 Pld5 Pappa2 Agtrap Il17rb SERPINB1 Dtwd2 Ddc Rttn Acadl Ndufc1 Rp1 Mxra8 Klk6 Tspan12 Itga3 Onecut1 Fchsd1
Itga8 Dio1 Lsm6 Fuz Ccdc146 Tmem239 C21ORF62 Edil3 Cfl2 Nsmaf Slc39a13 Mrps11 Maoa Cst8 Ccdc61 Arhgap12 Mrps15 Ces4a Krtdap Col15a1 Txnip Rab37 Plcd1 Crygn Anxa5
Kcnj8 Slc25a15 Map4k2 Spag4 Tead1 Arhgef40 Gip Ctdsp1 Sorbs3 Msto1 ZNF559-ZNF177 Stard9 Gnpda2 Caprin2 Pmp22 P2rx5 Tektl1 Prkaa1 Cubn Tspan8 Cdnf Nova1 Rarres2 Stk33 Ccdc120 Serpind1
Mmel1 Prom2 Slc4a9 Notch2 Pals1 Smarcd2 Hadhb Krt81 Adipor2 ZNF726 Tmem41a Hjurp Carns1 Ankrd55 Dlec1 Hopx Avp Nkain4 Or51s1 Iqsec1 Ccnd3 Mex3c Ipo8 Glrx5 Isca2
TRIM6-TRIM34 Tnfsf13b Srebf1 Ebf3 Prpsap2 Tmem145 Glra1 Kat5 Adgre5 Ndufa3 Anxa1 Rab20 Clec14a Tpra1 Plg Tlr7 Fancm Ube2u Fbxl13 Atp7b Zfp30 Taf9b Or4c3 Itgb1

Gene set: Piriform area, polymorph layer
